ENDOD1
Homo sapiens, miEAA, miRTarBase mature

microRNAs (26):
hsa-miR-670-3p, hsa-miR-7153-3p, hsa-miR-8084, hsa-miR-6817-5p, hsa-miR-7705, hsa-miR-7156-3p, hsa-miR-6505-5p, hsa-miR-1238-3p, hsa-miR-192-5p, hsa-miR-4727-5p, hsa-miR-642a-5p, hsa-miR-4769-3p, hsa-miR-4789-5p, hsa-miR-1255a, hsa-miR-124-3p, hsa-miR-193b-3p, hsa-miR-6892-3p, hsa-miR-9-5p, hsa-miR-625-3p, hsa-miR-4469, hsa-miR-1255b-5p, hsa-miR-6792-3p, hsa-miR-2276-5p, hsa-miR-4691-5p, hsa-miR-6749-3p,
hsa-miR-5590-5p
